Organism: Homo sapiens
Source: Enrichr library ARCHS4 TFs Coexp
Set type: genes whose expression correlates most with the named gene across public RNA-seq samples
Resource: http://amp.pharm.mssm.edu/archs4

Genes (299):
ABC13-47656900H15.1 AC011816.1 AC017035.2 AC096921.2 ACSL6 ADGRE3 ADIPOR1 AGO4 AHNAK AHSP AKAP13 ALAS2 ALDH5A1 ANK1 ANKRD22 ANKRD44 ANKRD9 AP000769.1 APLP1 ARAP2 ARHGAP26 ARHGEF12 ASCC2 ATM ATP1B2
ATP5MC2P3 AVIL B3GAT1 BAG1 BBOF1 BCL2L1 BEND2 BLTP1 BLVRB BNIP3L BOD1L1 BPGM BTN3A1 C9orf78 CA1 CCNDBP1 CCNI CDC34 CDKN1B CFLAR CHD2 CLCN3 COX6B1P4 CPEB4 CR1
CR1L CREBRF CRYAB CTD-3088G3.8 CTNND2 CYP21A1P DAOA DCAF12 DDX6 DDX60L DMTN DNAJB2 DNAJC6 DOCK11 DOCK5 DOCK8 E2F2 EGLN1 EIF4E3 EPB41 EPB42 ERBIN FAM168A FAM20B FAXDC2
FBXO7 FBXO9 FCGR1BP FECH FGL2 FHDC1 FKBP8 FOXO3 FOXO4 FRG2C FRMD1 FRY FYB1 GABARAPL2 GABBR1 GLRX5 GMPR GNAO1 GOLGA5P1 GPCPD1 GPRC5B GSPT1 GVINP1 GYPA GYPC
HAGH HBA1 HBA2 HBB HBD HBM HBQ1 HECA HECTD4 HEMGN HERC1 HPS1 IFIT1B IFIT6P INSYN2B ISCA1P1 JAK2 JAML JAZF1 KAT2B KAT6A KAZN KBTBD11 KCNJ10 KDM7A
KIAA0513 KIF1B KLF3 KLHL24 KLHL36 KY LMTK1 LNPEP LPIN2 LRRK2 LYL1 LYST MAN2A2 MAP2K3 MAP3K1 MARCHF8 MARF1 MARK3 MBNL1 MBNL3 MBP MCTP2 MEFV MEGF9 MIMS2
MKRN1 MNDA MORC3 MPP1 MTND5P24 MTURN MXD1 NATD1 NCOA4 NDFIP1 NDRG2 NDRG4 NIBAN1 NIPBL NSUN3 OGFRL1 OPALIN OPTN OR2W3 OSBP2 PARP14 PARP8 PCGF5 PHF3 PHLPP1
PHOSPHO1 PICALM PIM1 PIP4K2A PLCL2 PLEKHB1 PLXNC1 PPM1A PPP1R2B PPP2R5B PPP3R1 PTPRC PTPRJ PURA PZP2P QKI R3HDM4 RAB2B RALBP1 RANBP10 RANBP9 RAP1GAP RASSF2 RBBP8P1 RBM33
RBM38 RESF1 RIPOR2 RNF10 RNF11 RNF14 RNF149 RORA RP11-466F5.6 RP11-686D22.10 RP11-814E24.3 RUNDC3A SAMD9 SCD5 SECISBP2L SELENBP1 SESN3 SETX SHOC1 SIAH2 SIK3 SLC14A1 SLC25A37 SLC25A39 SLC4A1
SMCHD1 SNCA SORL1 SOX6 SPATA20P1 SPECC1 SPTB SSH2 ST6GALNAC4 STK4 STMP1 STRADB STX7 SUSD1 SWT1 SYNE1 SYNE2 SYT11 TANGO2 TBCEL TCP11L2 TENT5C THRA TLCD4 TLR1
TLR8 TMCC2 TMEM14EP TMEM154 TMEM221 TPPP TPRG1L TRAK2 TRANK1 TRIM10 TRIM23 TRIM58 TRIM9 TRIP12 TSPAN5 TSPO2 TTLL7 TUT7 UBB UBE2H UBE2O UBR2 UBXN6 UIMC1 USP12
USP15 USP32P1 UTRN VCPIP1 VDAC1P6 VPS13B VPS13C WBP2 WDFY3 WDR26 WNK1 WTAPP1 XK XPO7 XRN1 YBX3 YOD1 YPEL3 YPEL4 ZDHHC4P1 ZER1 ZIM2 ZRANB1 ZSWIM6

Set: MXI1 human tf ARCHS4 coexpression
